Disease: oxoglutarate dehydrogenase deficiency
Species: Danio rerio
Database: Alliance of Genome Resources disease annotations
Description: An amino acid metabolic disorder that is characterized by infantile and pediatric onset basal ganglia-associated movement disorders, hypotonia, developmental delays, ataxia, and seizures and that has material basis in homozygous mutation in the oxoglutarate dehydrogenase gene (OGDH) on chromosome 7p13.
Identifier: DOID:0081326
Synonyms: 2-alpha-ketoglutarate dehydrogenase deficiency; 2-ketoglutarate dehydrogenase deficiency; alpha-ketoglutarate dehydrogenase deficiency; ALPHA-KGD DEFICIENCY; OGDHD; OGDH-RELATED DISORDER
Parent terms: is a autosomal recessive disease; is a amino acid metabolic disorder
Evidence codes: IEA electronic annotation

Associated genes (2):
- ogdha (oxoglutarate dehydrogenase a): implicated via orthology, IEA based on OGDH (Hsa), Ogdh1 (Dme)
- ogdhb (oxoglutarate dehydrogenase b): implicated via orthology, IEA based on OGDH (Hsa)
